Organism: Canis lupus familiaris
Source: Gene Ontology annotations
Aspect: molecular function
Evidence codes: IEA electronic annotation

Genes annotated directly (2):
- NUDT3 (nudix hydrolase 3): enables, IEA
- DCPS (decapping enzyme, scavenger): enables, IEA

GO term: 5'-(N(7)-methyl 5'-triphosphoguanosine)-[mRNA] diphosphatase activity
Catalysis of the reaction: a 5'-end (N2,N2,N7-trimethyl 5'-triphosphoguanosine)-ribonucleoside in mRNA + H2O = a 5'-end diphospho-ribonucleoside in mRNA + 2 H+ + N7-methyl-GMP. Can also use (N7-methyl 5'-triphosphoguanosine)-ribonucleoside in mRNA as a substrate.
Identifier: GO:0140932
Synonyms: m(7)GpppN m(7)GMP phosphohydrolase activity; m(7)GpppX diphosphatase activity; m(7)GpppX pyrophosphatase activity
Parent terms: is a pyrophosphatase activity
